DGIdb Drug Targets 2026
Organism: Homo sapiens
Source: Harmonizome
Sets of proteins targeted by drugs by data aggregation

## EXAMPLE 166 [WO2014154727]
Genes: CTSA

## CXCL122 (DIMER)
Genes: CXCR4

## COMPOUND 28 [PMID: 33900758]
Genes: MAT2A

## DOXECITINE
Genes: TK1, CDA, DCK, CDKN1A

## [125I]CETRORELIX
Genes: GNRHR

## ANTI-CD19 CAR T-CELLS XLCART001
Genes: CD19

## NARATRIPTAN HYDROCHLORIDE
Genes: HTR1D, HTR1B

## [3H]PSB-22219
Genes: P2RY12

## MMP13 TRACER [18F]5J
Genes: MMP10, MMP8, MMP13

## MALONIC ACID
An alpha,omega-dicarboxylic acid in which the two carboxy groups are separated by a single methylene group. (Chemical Entities of Biological Interest Ontology, CHEBI_30794)
Genes: DDO, ME3

## MESO-DAP
Genes: NOD1

## ANTI-CD33 CAR T-CELLS
Genes: CD33

## CGP 47656
Genes: GABBR1

## [TRP8]GNRH
Genes: GNRHR

## [35S]IBUTAMOREN
Genes: GHSR

## DICHLOROACETIC ACID
An organochlorine compound comprising acetic acid carrying two chloro substituents at the 2-position. It occurs in nature in seaweed, Asparagopsis taxiformis. (Chemical Entities of Biological Interest Ontology, CHEBI_36386)
Genes: GSTZ1, POMT2

## ISOPROPYL ISOTHIOCYANATE
Genes: TRPA1, TRPV1

## HARMOL HYDROCHLORIDE
Genes: HSD17B10, CYP3A4

## PENTOLINIUM
Genes: CHRNA10, CHRNA4

## COMPOUND 20 [PMID: 37666112]
Genes: CGAS

## COMPOUND 42 [PMID: 22420767]
Genes: HCAR2

## AMPHETAMINE ADIPATE
Genes: SLC6A3, SLC6A2

## [125I]CCL5 (HUMAN)
Genes: CCR1, CCR3, CCR5

## RECOMBINANT HUMAN KALLIKREIN-1
Genes: INSR

## GRIFOLIC ACID
Genes: FFAR4

## TAK-448
Genes: KISS1, KISS1R

## RESOLVIN E1
A leukotriene that has formula C20H30O5. (Chemical Entities of Biological Interest Ontology, CHEBI_81559)
Genes: CMKLR1

## 2-CL-ADP(Α-BH3)
Genes: P2RY1

## CRS-207
Genes: MSLN

## PG-901
Genes: MC5R, MC3R, MC4R

